Organism: Homo sapiens
Source: miEAA, TransmiR Transcription factors precursor

microRNAs (1):
- hsa-mir-31

microRNA set: EMSY
